# Ras protein signal transduction

Organism: Dictyostelium discoideum
Source: Gene Ontology annotations
Aspect: biological process
Evidence codes: IBA biological aspect of ancestor; IDA direct assay; IMP mutant phenotype; ISS sequence or structural similarity; TAS traceable author statement

An intracellular signaling cassette in which a small monomeric GTPase of the Ras subfamily relays a signal.

Genes annotated directly (7):
- gefA (Ras guanine nucleotide exchange factor): involved in, IMP PMID:15534002; IDA PMID:17380187; IBA
- gefB (Ras guanine nucleotide exchange factor): involved in, TAS PMID:11102804; IBA; ISS PMID:11102804
- gefE (Ras guanine nucleotide exchange factor): involved in, IMP (has input rasD) PMID:24282234; IBA
- gefQ (Ras guanine nucleotide exchange factor Q): involved in, IDA PMID:18504297; IBA
- gefR (Ras guanine nucleotide exchange factor): involved in, IDA PMID:17380187; IBA
- rasB (Ras GTPase): involved in, IMP PMID:27821733
- rasC (Ras GTPase): involved in, IMP PMID:15878331; IMP PMID:20660630

Genes annotated directly: involved in, IBA (22):
DDB_G0270200 gbpD gefAA gefBB gefC gefD gefF gefG gefH gefI gefJ gefK gefL gefM gefN gefO gefP gefS gefV gefW gefY gflD

Identifier: GO:0007265
Synonyms: Ras mediated signal transduction
Parent terms: is a small GTPase-mediated signal transduction
